Organism: Mus musculus
Source: TFLink, small-scale evidence

Targets (1):
- Ntrk1 (neurotrophic tyrosine kinase, receptor, type 1): inferred by curator [TRRUST]; PMID 15937222, 29087512, 11245580

Transcription factor: Klf7 (Kruppel-like transcription factor 7 (ubiquitous))
